Gene set: quinone biosynthetic process (GO:1901663)
Species: Caenorhabditis elegans
Database: WormEnrichr library GO Biological Process GeneRIF Predicted zscore
Set type: genes predicted for the term from their co-expression with genes already linked to it

Genes (200):
bath-44 F46B6.12 Y48A5A.3 mak-1 exos-9 Y34D9A.8 mspn-1 rars-2 C17E7.9 F44E5.3 C53A5.11 Y49A3A.3 T21H3.5 scp-1 H20J04.9 Y75B8A.23 htip-2 C27F2.7 srbc-58 K10C3.5 C34C12.1 ztf-8 F25B4.3 Y57E12AL.3 nte-1
rec-1 F17C11.11 ZC239.1 pgs-1 acr-6 F10B5.2 tbc-20 vps-51 trmt-10C.1 tmem-107 ZK112.5 C16A11.10 slfl-5 bath-34 alfa-1 M05D6.5 str-9 aak-1 C16C8.21 T26A5.6 str-204 mdt-11 Y56A3A.22 Y47H9C.9 F35G12.12
ZK632.12 F46C5.1 F07F6.7 efk-1 T28H10.1 coq-6 C28A5.2 fbxa-94 tpk-1 F58G1.2 pelo-1 M03D4.5 emb-8 tftc-3 B0238.9 lact-4 D1007.10 lrg-1 clec-264 F22E5.13 shpk-1 ife-5 sahd-1 T05C12.8 znf-236
F55G1.6 F52C6.3 B0495.5 heri-1 C27D8.4 lelo-1 mnk-1 T28F12.1 CC8.2 D1054.5 fbxa-121 zim-2 K09H11.9 T27F6.8 F28C6.8 aap-1 npr-14 F58H1.8 F58D5.9 wdr-23 dom-3 Y57A10A.4 cls-2 W06A11.4 F21A9.1
T05C3.2 AC3.9 str-83 cfp-1 byn-1 srw-78 C28A5.1 moc-3 fbxa-197 F25H2.7 C16C10.13 snpc-1.4 acl-11 R107.5 mut-14 mip-2 ikke-1 R09A8.1 F35H10.6 F25H2.12 nurf-1 C39F7.1 gei-17 B0432.10 R02D5.8
F54F2.6 alkb-7 egrh-2 kin-14 K06B9.4 R11D1.1 coq-2 dmd-9 let-99 erl-1 F19B2.5 F25B5.5 epic-3 gro-1 snb-7 alg-5 mtm-6 abhd-5.2 hpr-17 C27B7.2 coq-3 F02E9.7 C52A11.3 Y57G11C.14 T07F8.1
osgn-1 F42A6.6 Y43B11AR.3 djr-1.1 vps-22 btb-1 F26F2.15 Y116A8C.43 F01G4.4 pgap-3 F13D12.5 M03C11.6 fbxa-191 Y105C5A.21 clpf-1 R05D3.12 K03H1.11 glb-15 tsen-34 meg-2 pigo-1 eri-1 Y57A10A.37 elo-7 pde-2
wrn-1 C06C3.3 cdk-5 C16C8.12 gldi-8 F52C6.12 F59C6.12 ZK1010.2 sand-1 nra-1 fbxa-206 W04A8.2 K03B4.1 Y17D7B.5 R144.13 bath-15 C18H2.2 F55A12.2 sulp-6 T25G3.3 F12D9.2 Y71F9AL.8 lelo-2 hsp-110 F45F2.9
